Organism: Homo sapiens
Source: KEA3, The Kinase Library library
Content: substrates predicted from peptide-array kinase motifs

Predicted substrates (70):
- AFDN (afadin, adherens junction formation factor)
- AMER1 (APC membrane recruitment protein 1)
- AP1AR (adaptor related protein complex 1 associated regulatory protein)
- ARAP3 (ArfGAP with RhoGAP domain, ankyrin repeat and PH domain 3)
- ARHGAP32 (Rho GTPase activating protein 32)
- ARHGEF15 (Rho guanine nucleotide exchange factor 15)
- ARHGEF16 (Rho guanine nucleotide exchange factor 16)
- ARRDC3 (arrestin domain containing 3)
- CBL (Cbl proto-oncogene)
- CBLB (Cbl proto-oncogene B)
- CD226 (CD226 molecule)
- CHERP (calcium homeostasis endoplasmic reticulum protein)
- CKAP4 (cytoskeleton associated protein 4)
- DAPP1 (dual adaptor of phosphotyrosine and 3-phosphoinositides 1)
- DOK3 (docking protein 3)
- EIF4A3 (eukaryotic translation initiation factor 4A3)
- EPB41 (erythrocyte membrane protein band 4.1)
- EPB41L2 (erythrocyte membrane protein band 4.1 like 2)
- FCRL3 (Fc receptor like 3)
- FHIT (fragile histidine triad diadenosine triphosphatase)
- FLNC (filamin C)
- FRK (fyn related Src family tyrosine kinase)
- GHR (growth hormone receptor)
- GIT1 (GIT ArfGAP 1)
- GMPPA (GDP-mannose pyrophosphorylase A)
- GPSM3 (G protein signaling modulator 3)
- GTF2E1 (general transcription factor IIE subunit 1)
- GTF2I (general transcription factor IIi)
- IRF5 (interferon regulatory factor 5)
- KAT2A (lysine acetyltransferase 2A)
- KAT2B (lysine acetyltransferase 2B)
- LILRB1 (leukocyte immunoglobulin like receptor B1)
- LILRB2 (leukocyte immunoglobulin like receptor B2)
- LILRB3 (leukocyte immunoglobulin like receptor B3)
- LSM14B (LSM family member 14B)
- MET (MET proto-oncogene, receptor tyrosine kinase)
- MST1R (macrophage stimulating 1 receptor)
- MX2 (MX dynamin like GTPase 2)
- P3R3URF-PIK3R3 (P3R3URF-PIK3R3 readthrough)
- PAG1 (phosphoprotein membrane anchor with glycosphingolipid microdomains 1)
- PDGFRB (platelet derived growth factor receptor beta)
- PIK3R1 (phosphoinositide-3-kinase regulatory subunit 1)
- PIK3R2 (phosphoinositide-3-kinase regulatory subunit 2)
- PIK3R3 (phosphoinositide-3-kinase regulatory subunit 3)
- PKP4 (plakophilin 4)
- PLCG2 (phospholipase C gamma 2)
- PLEC (plectin)
- PLXNB1 (plexin B1)
- PPBP (pro-platelet basic protein)
- PRAG1 (PEAK1 related, kinase-activating pseudokinase 1)
- PTBP1 (polypyrimidine tract binding protein 1)
- PTK2B (protein tyrosine kinase 2 beta)
- PTPN12 (protein tyrosine phosphatase non-receptor type 12)
- RABGAP1L (RAB GTPase activating protein 1 like)
- RPS29 (ribosomal protein S29)
- SH2D2A (SH2 domain containing 2A)
- SIPA1L1 (signal induced proliferation associated 1 like 1)
- SIT1 (signaling threshold regulating transmembrane adaptor 1)
- SKAP1 (src kinase associated phosphoprotein 1)
- SKAP2 (src kinase associated phosphoprotein 2)
- SRC (SRC proto-oncogene, non-receptor tyrosine kinase)
- SRCIN1 (SRC kinase signaling inhibitor 1)
- U2SURP (U2 snRNP associated SURP domain containing)
- UBE2E1 (ubiquitin conjugating enzyme E2 E1)
- UBE2E2 (ubiquitin conjugating enzyme E2 E2)
- UBE2E3 (ubiquitin conjugating enzyme E2 E3)
- VAV1 (vav guanine nucleotide exchange factor 1)
- YES1 (YES proto-oncogene 1, Src family tyrosine kinase)
- ZCCHC3 (zinc finger CCHC-type containing 3)
- ZNF169 (zinc finger protein 169)

Kinase: ETK (EPH receptor A3)
